Cell type: Mesenchymal cell, Fetal ovary
Species: Mus musculus
Database: CellMarker 2.0
Cell Ontology: CL:0008019
Papers: Two distinct pathways of pregranulosa cell differentiation support follicle formation in the mouse ovary. Proceedings of the National Academy of Sciences of the United States of America 2020 (PMID 32759216)
Tissue: Fetal ovary
Condition: normal

Marker genes (2):
- Col1a1 (collagen, type I, alpha 1): experiment (PMID 32759216)
- Nr2f2 (nuclear receptor subfamily 2, group F, member 2): experiment (PMID 32759216)
